Organism: Rattus norvegicus
Source: Rat Genome Database disease ontology annotations
Evidence codes: ISO sequence orthology

Genes annotated directly (25):
- Ager (advanced glycosylation end product-specific receptor): ISO PMID:25014011
- Arg1 (arginase 1): ISO from CTD PMID:21232540
- Btk (Bruton tyrosine kinase): susceptibility, ISO PMID:28783468
- C3 (complement C3): ISO PMID:15378355
- Ccr2 (C-C motif chemokine receptor 2): ISO PMID:10899907
- Ccr5 (C-C motif chemokine receptor 5): ISO PMID:17457607 | disease progression, ISO PMID:10553079
- Crp (C-reactive protein): ISO from CTD PMID:17218153
- Dusp1 (dual specificity phosphatase 1): treatment, ISO PMID:21471446
- Dusp6 (dual specificity phosphatase 6): treatment, ISO PMID:21471446
- Ifng (interferon gamma): ISO from CTD PMID:16540374; ISO PMID:2145107
- Il10 (interleukin 10): ISO from CTD PMID:16540374
- Il18 (interleukin 18): ISO from CTD PMID:16879623 | treatment, ISO PMID:10768930
- Il2 (interleukin 2): ISO PMID:6224858
- Il21 (interleukin 21): exacerbates, ISO PMID:22429963
- Il27 (interleukin 27): exacerbates, ISO PMID:25466588
- Il4 (interleukin 4): ISO PMID:2145107 | treatment, ISO PMID:2521244
- Il6 (interleukin 6): ISO from CTD PMID:16540374
- Itgb2 (integrin subunit beta 2): ameliorates, ISO PMID:14502280
- Mcl1 (MCL1 apoptosis regulator, BCL2 family member): ISO from CTD PMID:26670606
- Slc6a4 (solute carrier family 6 member 4): ISO PMID:23989888
- Tnf (tumor necrosis factor): ISO from CTD PMID:16540374
- Tnfrsf18 (TNF receptor superfamily member 18): ISO from CTD PMID:20139272
- Tnfsf4 (TNF superfamily member 4): ISO from CTD PMID:10637281
- Trem1 (triggering receptor expressed on myeloid cells 1): severity, ISO PMID:24453980
- Vdr (vitamin D receptor): ISO PMID:17551101

Further genes annotated to more specific terms (40):
- Aicda (activation-induced cytidine deaminase)
- Cat (catalase)
- Ccl2 (C-C motif chemokine ligand 2)
- Ccl4 (C-C motif chemokine ligand 4)
- Ccr1 (C-C motif chemokine receptor 1)
- Ccr3 (C-C motif chemokine receptor 3)
- Cd163 (CD163 molecule)
- Cd274 (CD274 molecule)
- Cd40 (CD40 molecule)
- Cd40lg (CD40 ligand)
- Col1a1 (collagen type I alpha 1 chain)
- Csf2 (colony stimulating factor 2)
- Cxcl10 (C-X-C motif chemokine ligand 10)
- Foxp3 (forkhead box P3)
- Hmox1 (heme oxygenase 1)
- Il10ra (interleukin 10 receptor subunit alpha)
- Il13 (interleukin 13)
- Il17a (interleukin 17A)
- Il1b (interleukin 1 beta)
- Il23a (interleukin 23 subunit alpha)
- Il2rb (interleukin 2 receptor subunit beta)
- Irf5 (interferon regulatory factor 5)
- Klrk1 (killer cell lectin like receptor K1)
- Lta (lymphotoxin alpha)
- Ltb (lymphotoxin beta)
- Mbl2 (mannose binding lectin 2)
- Mir155 (microRNA 155)
- Mir21 (microRNA 21)
- Mmp2 (matrix metallopeptidase 2)
- Nfe2l2 (NFE2 like bZIP transcription factor 2)
- Pdcd1lg2 (programmed cell death 1 ligand 2)
- Pik3cd (phosphatidylinositol-4,5-bisphosphate 3-kinase, catalytic subunit delta)
- RT1-Ba (RT1 class II, locus Ba)
- RT1-Db1 (RT1 class II, locus Db1)
- Slc11a1 (solute carrier family 11 member 1)
- Sod1 (superoxide dismutase 1)
- Stat4 (signal transducer and activator of transcription 4)
- Tlr2 (toll-like receptor 2)
- Tlr4 (toll-like receptor 4)
- Tlr9 (toll-like receptor 9)

Disease: leishmaniasis
A parasitic protozoa infectious disease that involves infection caused by protozoan parasite of the genus Leishmania, which is transmitted by the bite of sand fly (subfamily Phlebotominae).
Identifier: DOID:9065
Synonyms: leishmaniases
Parent terms: is a parasitic protozoa infectious disease; is a Euglenozoa Infections; is a Parasitic Skin Diseases
Child terms with annotated genes: cutaneous leishmaniasis (29); visceral leishmaniasis (34)
